Organism: Homo sapiens
Source: Harmonizome dataset GlyGen Glycosylated Proteins
Set type: glycan
Association: protein-ligand (chemical) associations curated from protein association studies
Measurement: association by literature curation

Genes (25):
- HSPG2 (heparan sulfate proteoglycan 2)
- NID2 (nidogen 2)
- HIP1R (huntingtin interacting protein 1 related)
- AGRN (agrin)
- ACAN (aggrecan)
- COL14A1 (collagen type XIV alpha 1 chain)
- CD164 (CD164 molecule)
- KNG1 (kininogen 1)
- ANPEP (alanyl aminopeptidase, membrane)
- CD34 (CD34 molecule)
- IGHA1 (immunoglobulin heavy constant alpha 1)
- FGA (fibrinogen alpha chain)
- PODXL (podocalyxin like)
- SSC5D (scavenger receptor cysteine rich family member with 5 domains)
- EMCN (endomucin)
- COL12A1 (collagen type XII alpha 1 chain)
- COL15A1 (collagen type XV alpha 1 chain)
- GYPC (glycophorin C (Gerbich blood group))
- SDC2 (syndecan 2)
- SDC1 (syndecan 1)
- TNXB (tenascin XB)
- MXRA5 (matrix remodeling associated 5)
- ENPEP (glutamyl aminopeptidase)
- VWF (von Willebrand factor)
- VCAN (versican)

Gene set: G73004SD
Link: https://glygen.org/glycan/G73004SD
